orofaciodigital syndrome XX
Danio rerio, Alliance of Genome Resources disease annotations

An orofaciodigital syndrome that is characterized by bilateral oral clefting, polydactyly/syndactyly, cerebral malformations, cardiac defects, anorectal anomalies, and shortening of the long bones that has material basis in homozygous or compound heterozygous mutation in the RAB34 gene on chromosome 17q11.

Identifier: DOID:0060962
Synonyms: OFD20; OROFACIODIGITAL SYNDROME 20
Parent terms: is a autosomal recessive disease; is a orofaciodigital syndrome
Evidence codes: IEA electronic annotation

Associated genes (2):
- rab34a (RAB34, member RAS oncogene family a): implicated via orthology, IEA based on RAB34 (Hsa)
- rab34b (RAB34, member RAS oncogene family b): implicated via orthology, IEA based on RAB34 (Hsa)
